Organism: Bos taurus
Source: Gene Ontology annotations
Aspect: biological process
Evidence codes: IBA biological aspect of ancestor; IEA electronic annotation; ISS sequence or structural similarity

Genes annotated directly (5):
- CDCA2 (cell division cycle associated 2): involved in, IBA
- CUL7 (cullin 7): involved in, IBA; IEA
- CUL9 (cullin 9): involved in, IBA; IEA
- MKI67 (marker of proliferation Ki-67): involved in, IBA
- PDXP (pyridoxal phosphatase): involved in, IEA; ISS

Genes annotated directly: involved in, IEA (5):
- FBXO43 (F-box protein 43)
- RCC1 (regulator of chromosome condensation 1)
- FBXO5 (F-box protein 5)
- CAV2 (caveolin 2)
- OBSL1 (obscurin like cytoskeletal adaptor 1)

Further genes annotated to more specific terms (55):
A0A3Q1M862, A0ACM8Q8X2, ANAPC11, ANAPC15, ANAPC5, ANAPC7, BIRC5, BMP4, BMP7, BTC, BUB1, BUB1B, BUB3, CD28, CDC20, CDC23, CHEK1, CUL3, DMRT1, DYNC1LI1, EDN1, EREG, GEN1, HASPIN, IGF1,
IGF2, IL1B, KNTC1, LCMT1, LOC101904477, LOC780876, LRP5, MAD1L1, NDC80, NME6, NSMCE2, NUP62, PDGFRB, PLK1, PRP4K, RAD21, RB1, SKA1, SKA3, SPDL1, TEX14, TOM1L1, TOM1L2, TPR, TRIP13,
TTK, XRCC3, ZW10, ZWILCH, ZWINT

GO term: regulation of mitotic nuclear division
Any process that modulates the frequency, rate or extent of mitosis.
Identifier: GO:0007088
Synonyms: regulation of mitosis
Parent terms: is a regulation of mitotic cell cycle; is a regulation of cell cycle process; is a regulation of nuclear division
Regulates: regulates mitotic nuclear division
Child terms with annotated genes: negative regulation of mitotic nuclear division (27); positive regulation of mitotic nuclear division (23); regulation of mitotic cell cycle spindle assembly checkpoint (11)
